# Chlormequat chloride

Organism: Homo sapiens
Source: DSigDB
Evidence: text mining of abstracts

Genes named with it (2):
- HBB (hemoglobin subunit beta): PMID 22844718, 21560459, 24053450, 20410083, 20466163, 22030443
- INS (insulin): PMID 21897890, 21823252, 22736405, 23782548, 22364142, 23802207
